Organism: Homo sapiens
Source: miEAA, miRPathDB GO Biological process mature

microRNAs (8):
- hsa-miR-195-5p
- hsa-miR-196a-5p
- hsa-miR-202-3p
- hsa-miR-21-5p
- hsa-miR-548ae-3p
- hsa-miR-548aj-3p
- hsa-miR-548aq-3p
- hsa-miR-548x-3p

microRNA set: epicardium-derived cardiac fibroblast cell development
